Organism: Homo sapiens
Source: miEAA, NPInter mature

microRNAs (92):
- hsa-miR-708-3p
- hsa-miR-3666
- hsa-miR-4327
- hsa-miR-138-2-3p
- hsa-miR-1197
- hsa-miR-520e-3p
- hsa-miR-1236-3p
- hsa-miR-204-5p
- hsa-miR-301b-3p
- hsa-miR-372-3p
- hsa-miR-378c
- hsa-miR-425-3p
- hsa-miR-1296-5p
- hsa-miR-376a-3p
- hsa-miR-532-3p
- hsa-miR-378f
- hsa-miR-302e
- hsa-miR-1271-3p
- hsa-miR-185-3p
- hsa-miR-520a-5p
- hsa-miR-877-3p
- hsa-miR-454-3p
- hsa-miR-212-5p
- hsa-miR-502-3p
- hsa-miR-4262
- hsa-miR-299-3p
- hsa-miR-520c-3p
- hsa-miR-592
- hsa-miR-214-5p
- hsa-miR-22-3p
- hsa-miR-4287
- hsa-miR-4458
- hsa-miR-215-5p
- hsa-miR-423-5p
- hsa-miR-3184-3p
- hsa-miR-196b-3p
- hsa-miR-486-3p
- hsa-miR-103a-2-5p
- hsa-miR-378h
- hsa-miR-4644
- hsa-miR-1224-3p
- hsa-miR-3139
- hsa-miR-4290
- hsa-miR-302d-3p
- hsa-miR-192-3p
- hsa-miR-409-5p
- hsa-miR-346
- hsa-miR-96-5p
- hsa-miR-513b-5p
- hsa-miR-491-3p
- hsa-miR-520b-3p
- hsa-miR-130b-3p
- hsa-miR-199a-5p
- hsa-miR-576-3p
- hsa-miR-520f-3p
- hsa-miR-302a-3p
- hsa-miR-520d-3p
- hsa-miR-373-3p
- hsa-miR-10b-3p
- hsa-miR-636
- hsa-miR-3120-3p
- hsa-miR-577
- hsa-miR-181b-3p
- hsa-miR-181a-3p
- hsa-miR-422a
- hsa-miR-378a-5p
- hsa-miR-211-5p
- hsa-miR-4295
- hsa-miR-152-3p
- hsa-miR-324-3p
- hsa-miR-301a-3p
- hsa-miR-4306
- hsa-miR-520a-3p
- hsa-miR-9-3p
- hsa-miR-10a-3p
- hsa-miR-520d-5p
- hsa-miR-199b-5p
- hsa-miR-302c-3p
- hsa-miR-769-3p
- hsa-miR-378i
- hsa-miR-371a-3p
- hsa-miR-433-3p
- hsa-miR-4782-5p
- hsa-miR-149-3p
- hsa-miR-130a-3p
- hsa-miR-132-3p
- hsa-miR-582-3p
- hsa-miR-1264
- hsa-miR-376b-3p
- hsa-miR-182-3p
- hsa-miR-302b-3p
- hsa-miR-28-3p

microRNA set: RPL13A
